# abnormality of the foot musculature

Organism: Homo sapiens
Source: Harmonizome dataset HPO Gene-Disease Associations
Set type: phenotype
Association: gene-phenotype associations by mapping disease genes to disease phenotypes
Measurement: association by data aggregation

An anomaly of the musculature of foot. (Human Phenotype Ontology, HP_0001436)

Genes (29):
SMCHD1, TTN, KARS1, PMP22, DES, AARS1, LYST, LRSAM1, LMNA, EGR2, FHL1, DNAJB2, MPZ, PRX, MFN2, CRYAB, GDAP1, SBF2, HINT1, HNRNPDL, LBR, KIF1B, INF2, HSPB1, MYH7,
TRPV4, RAB7A, TCAP, NEFL

Link: http://compbio.charite.de/hpoweb/showterm?id=HP:0001436
